Influenza A virus (A/California/04/2009(H1N1)) neuraminidase (gene: NA)
Homo sapiens, Enrichr library Virus-Host PPI P-HIPSTer 2020

Set type: human proteins that interact, or are predicted to interact, with a virus or viral protein
Resource: http://phipster.org/

Genes (16):
CD244, CD7, CD8A, CTLA4, FN1, GPA33, GRB2, ITGA4, MPZL3, TRGV3, YWHAB, YWHAE, YWHAG, YWHAH, YWHAQ, YWHAZ
